# congenital diarrhea 6

Organism: Homo sapiens
Source: Alliance of Genome Resources disease annotations
Evidence codes: IAGP association of genotype and phenotype

A congenital diarrhea characterized by mild, early-onset chronic diarrhea that has material basis in heterozygous mutation in the GUCY2C gene on chromosome 12p12.

Associated genes (1):
- GUCY2C (guanylate cyclase 2C): implicated, IAGP

Identifier: DOID:0060780
Synonyms: chronic diarrhea due to guanylate cyclase 2C overactivity; chronic diarrhoea due to guanylate cyclase 2C overactivity; congenital diarrhoea 6; DIAR6; diarrhea 6
Parent terms: is a autosomal dominant disease; is a congenital diarrhea
